Organism: Homo sapiens
Source: ChEA3, ENCODE ChIP-seq library
Content: genes bound by the factor in one ENCODE ChIP-seq experiment

Putative targets (1845):
ACAA2, ARC, DNAJC12, GOT1, CR1L, SCD, DEK, RPS2, PPIB, NDUFA6, MAN2B1, NOP56, ZNF670, WDR83, HOXD1, ZNF830, CROT, ZNF267, SNX8, NXPE3, SBF1, METTL13, SH3GL3, IP6K2, TOR3A,
NAPA, NOL6, KYAT3, WARS1, AKIRIN1, WRAP73, GTPBP4, ERCC6L, CHD6, TAF1A, EIF2B3, NDUFAF2, STK38L, LIPA, TSNARE1, ERRFI1, LINC01446, ZNF555, ATG9A, LINC00471, ZC2HC1A, MLH1, STAG3L3, CAPSL, KCNJ2,
CCDC14, RHOA, SAT1, ZNF90, FOXRED2, PGD, RPS6KA1, KLC4, CPTP, FANCF, CAB39L, AARS1, MCCC1, NFIA, PNN, EPOR, AP5Z1, FAR1, LETMD1, CEP126, KATNIP, PMF1, TMEM94, GLYR1, ZNF700,
PPFIBP1, MAST3, SELENOS, SCARB2, AMIGO3, ZNF823, TTI1, MARCHF3, ATP1A3, STIM2, SNX11, BBS1, TXNIP, EFR3B, BTN3A1, GM2A, CWF19L1, RDH14, NEK2, RFPL4B, IGFBPL1, TMEM222, PTTG1, KDM1A, VKORC1,
WDTC1, CYP39A1, UPK1B, ADAMTS4, EHD4, PDZD8, FLVCR1, PM20D1, ESYT2, TPST1, TARBP2, FANCM, PFN4, AFF1, FTSJ1, M6PR, HSDL2, PLEKHH2, BRIP1, RNFT2, EFCAB6, XRCC3, NUDT16, TDRKH, INTS6L,
RBM4, CLEC4GP1, LRRC4C, ZNF69, MANBAL, STARD3NL, HP1BP3, DUSP23, PDIA4, SOX2, JUNB, ZNF691, DNAJB3P, EEA1, FAM111B, CYB5R5, URM1, F10, PDPK1, PTGER4, TAF4B, SOD1, CNST, ZNF277, CDK1,
ATG2A, ZNF416, L2HGDH, EPHA10, CYTH2, RPL36AL, CCDC66, LRRN3, SLC28A2, DGCR8, DPH2, RTN4IP1, ZNF671, RWDD1, SLC25A44, RNH1, EPM2AIP1, TRAFD1, CLUHP3, RBM14, RBM5, KIF5B, PPARD, ZNF776, SFXN2,
ZFYVE26, AP3M2, NRGN, TCTA, RIF1, IFFO1, CEP68, PDS5B, ASL, PIWIL2, AKR1B1, DNALI1, PKM, TRIM35, ROGDI, TM2D1, DPF3, ARID4A, CNTN1, TXNL1, CDR2L, TMTC4, SNAR-G1, ZNF729, TXNDC11,
SIRT2, PPIL1, NCAM2, BBS7, MAN1A2, RBMXL2, TRAPPC11, ARMC1, SUN2, DNAJC1, PKNOX1, AP4B1, SLC25A30, RAB36, ZRANB3, AURKC, ORC2, GPSM2, PADI3, MLST8, RECK, SPRYD4, PSMD4, ZC3H15, ZSWIM1,
HNRNPAB, BAMBI, STK17B, FTH1, UBAP1, THAP8, FOXL2, S100PBP, PPCDC, DYNLRB1, ZNF195, PHKG2, SLC25A3, KDM3A, BORA, CD46, RIDA, KATNAL2, MRPL27, PA2G4, ZNF833P, OSTM1, MRPL55, ZNF815P, FLVCR1-DT,
TMSB15B, ATP5IF1, COPB2, PSAT1, E2F8, SMARCA5, ZBTB3, CFL1, BST2, NAA60, MBOAT1, BRMS1, INTS11, H2AC1, BCAS3, SRGN, DNAI3, TYW1B, STRBP, MNX1, LETM2, TSPAN3, ST3GAL5, SPTLC2, MRPS12,
ZNF14, PAK4, INHBE, HMMR, MRPL50, ZNF324, DDX39A, GOLGB1, CEP295, NUP43, ADAD2, COPZ1, MORN2, EFNB1, HOXC4, QRSL1, AGPS, PIAS4, ZCCHC24, PEDS1, RAD21, RHOB, PMS2P4, TTC24, PPP1R15B,
PRC1, H2BC17, ZNF878, DCTN2, PAX3, IRF1, ERGIC1, SMYD4, RGS9BP, IBTK, H3-4, CYP4F3, ISCA2, CKS1B, PNPO, FASTKD1, SEPTIN5, H2BW2, PDGFRB, ZBTB11, ACTR3B, RNF31, ANKZF1, MTOR, FAM47E,
ZDHHC9, SCFD2, ESPL1, SNHG9, SRSF2, DNASE1L1, HOXC12, MED8, GCA, ZSWIM7, YIPF5, ERV3-1, HOXB7, ZNF714, TRIM45, RPS26, RPSA, EIF4G1, CABIN1, SMPD3, PAGE4, MAML1, PXMP4, POLR1D, TMEM126A,
SEC22A, MIR1539, CPT1A, MINDY2, NUP88, MID1IP1, DCTPP1, SAGE1, PDP1, NLRP14, UXT, NIPSNAP3A, JAKMIP1, IRF7, ZBTB26, SHKBP1, EXOSC2, PHETA1, PI4K2A, ELMOD2, H3C2, SLC46A3, TMEM8B, SLC25A28, SLC25A29,
FOXJ1, DDX51, SLC4A8, FPGS, FAHD2A, NOC4L, TUBA1B, NRN1L, DHX40, HYDIN, DNM1L, BLVRA, GALT, KIF21B, ACTN1, ZNF574, PLCXD2, ZNF595, SOST, RSPH1, STAMBP, DDA1, UVRAG, NAA16, CASP8,
TP53TG1, ZNF625-ZNF20, HOXC6, USP14, FDFT1, LMO4, LINC01193, ARID5A, ZNF101, CLCN3, CLCC1, CCDC28A, MECR, PLCXD1, PRR13, ARHGAP11A, DLX4, RFX2, WDR47, CREM, RPN2, BBX, SERINC3, TEF, PILRB,
GLA, RASL11B, TAF6L, NDUFB5, MBD4, ACAT1, KIAA1328, TOX4, SUMO3, CDC14A, HPCAL4, MIR4442, HLX, TSR2, ATM, GGCT, DOCK4, MARCKSL1, ZNF322, THPO, SRSF10, ZMYM2, PTDSS2, HOXA1, H3-3A,
STARD5, HRH3, TALDO1, BTN3A2, ALDH2, TSPAN33, MBIP, PIP5K1C, DCTN5, H1-2, GALNT18, SRP14, CCT6A3P, ZNF433, HSPD1, APTX, SNAI3, RCN2, IKBKG, NET1, BEST1, PARS2, RNF7, RBBP4, KIF11,
ZNF726, SLC25A19, SURF4, AKAP5, PGK1, ZNF257, LMCD1, MRPS15, RNF103, REEP4, MOSPD3, CDH1, CDK7, OIP5-AS1, TBCCD1, ZNF354B, LAS1L, TMEM120A, MEGF9, MRPS17, ZNF80, SLC26A2, STMN4, ZNF513, ULBP2,
NUS1, SMAD2, PQBP1, TCTN2, GCH1, ZNF397, DPP9, PPM1D, XRRA1, CHCHD3, TP53INP1, CRYZL1, H2AC4, TIMM17A, DCTN3, MRPS18A, TMEFF2, HINFP, ZNF622, ZNF304, NR4A3, ZMAT2, VPS4B, CEP70, GLRA3,
MSMO1, CNEP1R1, ASNS, ZNF543, PORCN, SLC25A5, ERP44, PCSK7, PTPN1, ZNF644, NVL, ZFAND2A, RBM6, AKR1C1, DICER1-AS1, ALKBH3, SAP30L-AS1, PSMC3, GNG7, PCLAF, KRT8, PIM2, H1-5, BLTP2, NLRP4,
BIVM, TNPO1, PEX7, ZNF48, KRR1, SELENOF, RBM8A, H4C8, TMEM138, RRN3, BTN2A1, SPIDR, TMEM198B, ZNF788P, ELAC2, H3C10, ERICH1, RPL27, H1-4, PCYOX1L, DNAH6, CDC6, RPL22, RUVBL1, CDK4,
DHODH, GFPT2, KPNA6, POLR2G, ACOT7, ATP5PD, SEPTIN7P9, TRMT1L, POLR3H, FRMD8, ZNF211, NCKAP5L, GINS4, CTDSP2, TPPP, PDK3, SGSM3, PHF5A, DCLRE1C, MRE11, RGS2, CDC25C, CENPL, ERCC3, FKBP4,
ZBTB21, PCNT, TMEM205, KLF15, KRT19, AURKB, TBC1D10A, CGB1, DEPDC1, RPS9, VRK1, WBP2, FZD4, ATL3, CCT2, PIGN, ZNF594, MED21, HSD17B12, CTF1, ZNF430, MCM8, SARAF, IFNGR1, ANKMY2,
RECQL, RILPL2, SLC30A7, CISD2, PAICS, NR3C2, KLHL24, WDR91, GINS1, GPR3, CEP152, PTPDC1, BRAP, TRMT1, JUND, KIF22, TMEM79, SCLY, RPLP0, ZNF526, ADARB2-AS1, H3P6, SEL1L, POLR3K, GPALPP1,
BAGE, NDFIP2, CNIH4, SLC2A12, ZNF419, GFI1B, RALGPS1, DDX50, MMAB, BTN2A2, ESS2, ZNF564, COG2, TRNP1, KIF18B, SZT2, SEC16A, KLHDC10, ECE2, TLE3, RALB, AZIN2, SYDE2, PDIA3, CCNT1,
NRIP3, HAND2, IARS1, ATRX, FAM32A, ADRB2, STC1, XAB2, FAM120AOS, MRPL32, SLC38A12, BDP1, PCP4L1, ZNF559, FRYL, SCUBE1, HAT1, CHCHD6, NUP93, VIPR1, CENPC, PSMD11, ORMDL1, CLTA, MLYCD,
LIAS, TMT1A, NPHP4, INTS7, ACY1, CLASP2, SOAT1, CSTF3, GBA1, ABCA11P, SLC39A4, MGAT2, TAOK3, FHIT, DDIT4, DSCR4, INTU, HADH, LDHD, USP39, CDS2, SEC31A, RLF, CRELD2, CHCHD1,
DLGAP5, IL10RA, PYM1, PDP2, IPO11, ENPP2, ZNF254, LDHB, ACLY, PSMA3, ATOH1, LSM10, IMPA2, ZNF100, RACGAP1, SPAG5, AP2M1, LMNA, EXTL1, LCMT1, EXOSC1, RSPH4A, GADD45A, CDCA5, FKBP2,
MRPS27, FH, ABHD2, SEPHS2, PNRC1, TMEM33, UBE2C, GAPDH, SF3B2, HOXB2, UTP11, TRAPPC8, GMDS, ANXA1, ACOT9, LRATD1, BTD, ARL2BP, PGPEP1L, SLC2A4, LMTK2, NDUFB2, MRPL41, NAA10, MAF1,
LETM1, IZUMO4, ABAT, KIF4A, GINS2, TMEM170A, KIFBP, HIGD1A, CDC50A, POC5, GSTM2, RBM48, SAP30L, PCDH9, DPH3, TBR1, GUK1, SSX8P, DEPTOR, SRSF3, HOXC5, ZDHHC12, DNAJC30, ZNF440, KIF14,
ZNF599, TFCP2, UBE2I, PLXNB3, SEPTIN7P2, TAX1BP3, RAB5C, POLD4, CCNB1IP1, XBP1, BMP8B, SAXO6, RBM3, NRBF2, WWOX, PNPT1, NUDT16L2P, SRP19, RFX5, LMBR1L, JAG2, FBXO34, ZNF680, CHCHD2, ZNF491,
TMSB15A, TMPO, MYL4, SHMT1, PEX19, SLC25A32, TFDP2, COPS7A, MAVS, PLA2G15, SLC25A10, LRRC14, PBXIP1, HLA-E, MMUT, LAMTOR1, ENGASE, METTL14, ATP5MC1, TTC21B, ETAA1, SURF6, HOXC9, AVPI1, SFRP1,
FKBP3, RPUSD3, FARP2, ALDH1B1, SMG7-AS1, H3C1, RAD51B, BORCS8-MEF2B, EPB41, ARF4, FBXL2, CSKMT, RGS16, SERTAD1, FCGR2A, HELB, TPD52L2, CCDC8, ZNF253, PSMB3, FANCA, TMED2, WDR53, SUGP1, LSM6,
SLC25A17, CCT6A, ZFAND6, EIF4G2, MTMR14, MIEF2, YY1, ZNF709, ZNF343, ERMP1, OGG1, NABP2, GOPC, RBMX, EEF1E1, TNFRSF10B, AGPAT5, NCDN, ACBD7, CUL7, ZNF876P, PLPP7, ETV5, MPV17, PAN2,
FAM9A, ZNF785, TARS2, ENO1-AS1, CCNB2, ZNF136, ENY2, UBL7, ZNF763, TMBIM6, ZNF143, NMNAT1, ANKRD34A, SLC27A1, RAD9A, RPS13, SLC39A3, ZCCHC7, RAB5B, TRPT1, DARS2, PTP4A2, RNF4, RAD51AP1, SUN1,
UBE2T, TIPIN, ORMDL3, TMEM129, KCNN3, CDKN1B, AQP10, POGLUT2, PTCD2, PSMC3IP, CWC15, CYP24A1, CADM1, LARS1, TULP3, ANAPC11, PIGF, ELOC, IQCB1, ACD, MRPL28, MIR632, IRF4, POT1, WNT3,
CAVIN2, PRPF8, ENOPH1, POLA1, MAPDA, GPCPD1, MCM5, DAAM1, RND1, BAGE3, NFATC2IP, PIK3C3, CDC23, PDCD7, CDCA8, HTT-AS, TMEM183BP, OTUB2, SPTY2D1, ZNF551, HSF2, NUP214, FREM2, RRM2, MARCHF2,
ZNF44, RNF167, PAIP2B, KIF6, ZNF552, RNF43, ZNF627, POLI, ZNF417, MRPS14, MRPL4, ETFA, ACTR1B, SLC9C2, LRP2BP, CFH, POLL, HSCB, DXO, MMADHC, ATF7IP2, NUP98, TRMT10C, LSM14A, TAF15,
CCNJ, NUDT18, GTF2IRD1, PDCD2, ADNP2, RAD9B, GNPDA2, GTF3C5, PEX3, RIMKLA, BPGM, IFT140, FKBPL, PRPF40B, TMEM231, ZNF443, BBS10, RPA1, PRPF38B, SLC39A1, L3MBTL2, CAT, JPT2, ZNF77, TROAP,
DMRT2, SLC15A4, RMDN1, DRC12, IFI27L1, CTSF, THAP1, LHX2, G3BP2, COX6B2, RETSAT, MAPKBP1, WDR62, ZNF107, ZFPL1, LACTB2, ENDOG, SYNGR4, TTLL13, ZNF737, ARL5B, SFXN3, PEDS1-UBE2V1, FAM53A, MED29,
ODF2L, RPN1, ZBTB40, CDC42, RSPRY1, SLC35B4, RNU4ATAC, DEPDC1B, DHX15, TRNT1, EIF5, CKAP2L, INCENP, MAK, SEPSECS, ZNF174, PTPN6, TRIM5, TASP1, PSRC1, CENPK, POLR3A, CKAP5, ATRIP, ZNF670-ZNF695,
RUNX1, CSNK1G3, GGPS1, CCDC88A, CRISPLD2, RPA2, MBNL2, COG8, BRCA1, CTNS, STX7, CFAP43, MIR210HG, MAN2B2, ZNF214, NRDC, TBC1D5, ATP1B3, NKD1, BBS12, GOLT1B, BAD, EXOC4, ZNF431, HES4,
NPTX2, TADA1, MAP2K3, NEK10, CD40, KIF18A, BOP1, EFCAB11, DLX1, DHX8, LMOD1, IK, HLA-L, CRIPT, TACC3, CYB5A, ATP2A2, PUM3, SAC3D1, TMEM184C, ECSIT, ARL4D, PRADC1, CDKL2, PSMA5,
CLCN6, LINC00339, ZNF418, COA4, SELENOO, HIF1A, DPAGT1, NDUFS8, LRRC8D, ELMO2, ZNF844, SASS6, ACTG1, GABRG1, ZNF506, NEU3, MIR3615, RANBP10, KLF6, HAX1, ATP6V1E1, LCMT2, DACH2, CHD2, ZNF675,
CCDC146, ARHGAP33, NEU1, SPC25, ACAA1, RNF17, AKIP1, ZDHHC13, PIGA, ZNF43, RNF8, APBB3, PLA2G3, SRP9, SP8, FA2H, ZNF681, OGFOD1, MRS2, CENPE, DIAPH3, HOXB13, WDR17, BCL2L11, CHTF18,
HACL2, TEKT3, ZNF93, RTBDN, CEP131, TSLIG3C, SLC25A6, ARL13B, PIK3R3, SNRPG, EBPL, GLO1, POLD2, CYP4F2, UACA, MTHFD1, PIGY, MKRN1, RMI2, DND1, SAT2, WDR59, MNS1, AKAP8L, HMGN3,
NUDT13, BUB1, RPL35, ARMC9, MTHFR, GRHL1, SNRPF, PTK2B, NUAK2, TFB2M, GUCY1B1, AURKAIP1, ZNF138, ADI1, CFAP92, KPNA2, CREB3L3, RGS9, RRAGB, KDM4D, CAPZB, ODF2, MYL6, PIN4, CDC14B,
DUSP13B, PSMA2, PHF19, HOTAIRM1, CCAR1, ZNF597, CAVIN1, GDAP2, SUZ12, LZTFL1, GATA4, RPL30, RAB1A, FDPS, KAT5, ASPM, LRP10, TTBK2, SLC23A2, ZNF791, ARL2-SNX15, LTV1, NAP1L5, RPL18A, RPL10,
PNP, TBCC, NSD3, CYP4F12, ZNF92, NUDT22, MIR4470, SEPTIN2, CNN1, NIPAL3, CYP51A1, UCK2, GSTT1, MAP3K7, HNRNPUL1, RWDD4, ZNF429, CEP55, SLC9B1, U2AF1, RBM14-RBM4, LYSMD4, RPL9, TRIM68, KIAA1586,
USP2, DMAC2L, PISD, FBXL20, CSNK1G1, ZNF727, PTPN4, RPL41, ZNF766, BNIP2, NDUFAF1, EMC2, NEMP1, GEMIN8P4, THADA, MSH6, RUNDC3A, EHD1, TMEM45A, NUDC, KLRG2, SS18L2, OSGEP, VKORC1L1, TOR2A,
CNTD1, UBE2D2, KPNA4, SNAR-G2, ELL2, NRBP1, EBP, PLIN3, ZNF234, H2AC12, ZNF490, ILF2, MCM6, ATP5F1B, DHRS7B, PRDM9, RBMXL1, ZNF280A, DNAL4, NEUROD4, DCP2, LMAN2L, RABGEF1, FOXRED1, XPO4,
ACYP1, MTM1, CIRBP, HNRNPM, USO1, PGBD4, MED30, PGK2, EXOC1, YJU2, ENPP5, BBIP1, PFKFB2, LGMN, LSM4, SACK1D, CEP41, RRM1, SLC25A27, SFR1, MARK3, ZNF324B, HNRNPH2, SWT1, QPCTL,
EME1, ATP6V1G1, ZNF493, FLAD1, TMEM62, TLCD2, UTP23, ASB7, IRF6, GPX4, SHCBP1, ABHD8, SMAD6, TBCE, ARAF, UPRT, ZNF273, MFSD2A, HDHD5-AS1, VPS37C, DHTKD1, PMS2, MLXIP, IER5, CDC20,
VIRMA, CS, PRPSAP2, VASH2, LCLAT1, DRC9, ZNF626, ZNF441, PCCA, MIX23, CCDC71L, KRABD5, TXNDC9, FICD, SIN3A, IDI1, SNAR-C3, CENPQ, XRCC6, CD74, SEC61G, GDE1, TIFA, STAT2, E2F2,
ZNF99, CYCS, CNTN5, PARP11, SLC12A9, STXBP1, CETN3, ST8SIA4, RECQL5, ZNF17, ZNF772, TTLL6, DHCR7, SLC30A6, ZSCAN32, GFPT1, RNF168, ORMDL2, PTS, THAP9, SKA2, SLC68A1, PRKD2, TERC, ZMYM5,
MAN1A1, PMF1-BGLAP, BORCS8, ARX, PSAP, EARS2, SIX1, DNAJC14, RYR1, SAP30BP, MORN1, H2BC5, HIF3A, AURKA, IMP3, WDR19, HIBADH, TPRKB, NAA11, MIR2110, ZNF563, CTNND1, MTR, SNAR-H, PTPN13,
ZMAT4, SPDYC, H1-3, AFG2B, CCDC60, SLC26A6, SPCS2, MORF4L2, RARS2, SF3B5, E2F7, MSH2, CR1, DBT, ATP6V0A2, PLPBP, SMNDC1, CCDC167, ESCO2, ACOT8, ADRM1, COX6A1, DIAPH1, CDCA4, ZNF519,
SLC31A1, HERC2P2, GSTA4, PRPS1, FUCA1, ADCY10, H2BC13, ELP4, KIF20B, NHP2, SNAPC1, ABTB2, METTL15, EDF1, BLOC1S6, H2AC8, CGB2, NR4A2, HNRNPC, RPLP1, GYS1, SNRPA, MRPS30, PRR11, MCU,
SDHAF1, GPR85, PEX16, NFKB2, CREG1, ZNF226, SNRNP48, CENPA, MRPL2, MYLIP, MTF2, IFT122, TMEM67, NKX3-1, FAM204A, SDC2, KCTD16, SLC30A9, CCDC12, RNF181, SLC20A1, ATXN3, TBC1D22B, TUSC2, H1-6,
PDHA1, YPEL2, RABL3, BAK1, DPP3, RAD54L, SLFN5, SLC25A37, ZNF85, INSM2, CHCHD7, H3C11, STRIP2, TRAIP, SPOCD1, MAT2B, TCEANC, NOA1, LNPK, ZBTB48, NBR2, TMEM97, JMJD8, CEP97, AP1S2,
CCT8, COX6B1, CCT6B, ZNF204P, VBP1, APLP2, NME7, ZNF287, DNAJC19, SLC26A9, PABIR2, SACM1L, POP5, ZCCHC17, ZNF738, DGUOK, CCDC148, NUBP2, SCN11A, SWSAP1, TAF5L, ACTR2, ZNF503, DOLPP1, ZNF826P,
RPSA2, TYW1, ETF1, TXNDC16, RNGTT, API5, NANS, ZNF8, PRMT5, ZNF208, SUFU, PHF20L1, ZNF586, RNF223, TUBA3D, DHCR24, TOMM34, MFN1, XXYLT1, JPT1, LGR4, DCUN1D5, ME2, IVNS1ABP, DHX34,
INTS6, TINF2, DENND2C, SIGMAR1, RSBN1L, SLC7A11, MED7, ARL2, COQ7, ABCA15P, UHRF1, HYCC1, TCERG1, ISCA1, TCAF1, TOMM70, PPP1R3B, ZBTB4, GADD45B, BRDT, CALU, KDM4C, TTK, PRR14, CKB,
IFT172, TGFBR1, AEN, IFI6, DFFA, MOCS1, RAD54B, NUMB, TMEM161A, PYCR3, GCAT, ACOT2, STMN1, SELENOK, ZNF625, NMT1, UBASH3A, CERS6, AKR1E2, DOHH, TMEM198, ATP2B4, WASF2, NDUFA2, ZNF207,
ACTL6B, TPCN2, MPP1, UGDH, NHERF1, ANKRD9, HMGB1, H2AZ1, RPUSD2, TPGS2, TREX1, ZNF718, TTC12, CALN1, LSM14B, SGO2, SSX7, ACAD10, APOBEC3B, MTERF2, CASTOR1, SCAND2P, TRIM32, CRELD1, DSCR8,
GLCCI1, BLZF1, SLC25A4, MARS2, HSD17B10, COQ10B, EEF1DP3, ATG10, LRRC20, DNAH9, TMEM183A, CCT3, LANCL1, RNF122, ARHGAP18, ZNF326, PCGF1, H2BC9, CXCL10, TXLNA, ASF1A, ZCCHC12, MPC1, RBBP7, QTRT2,
EBAG9, SPRED2, SPATA24, DDX4, HOXB4, TFG, AASS, ILKAP, SLC11A2, BAGE2, ORC3, MTREX, RFT1, OSCP1, EIF3M, NFATC3, ANKS3, PPIF, TUBA3C, H2AC6, APEX1, CTNNBL1, MOSPD2, ANKRD37, PASK,
NCKAP1L, SEMA4F, MIR3178, NFIL3, NAPRT, NARS1, YJEFN3, PPWD1, OAT, DIDO1, NFYB, SLC52A2, CHD8, CYP3A5, TK1, BRF2, SNHG5, IDH2, ZNF20, IFT57, SOX4, ANP32A, SF1, MTFR2, ACTB,
SPTSSA, DDX24, EPG5, AAGAB, TSPAN15, SNAI2, TMEM135, FBXO16, LTN1, ZNF708, TSPAN13, BRK1, ZNF548, TIMM44, SLC25A36, PIN1, POLR2I, CENPF, TBP, SLC4A1AP, ZNHIT3, ID1, ALDH4A1, MCM10, CCDC51,
ZNF799, BAGE4, ING3, ATG4B, BRCC3, B3GNT2, GADD45G, ZNF91, SWI5, ANKRD12, RLIM, CNTROB, OLMALINC, KIF23, B9D2, PLK1, TMEM232, TRIB2, NRARP, DTL, HACL1, KLHL25, H4C3, DBI, WAPL,
TLL2, STAT1, MLX, CDR2, HDAC1, SAMM50, NUFIP2, PGAP2, ARHGAP5-AS1, SRGAP3, RNF26, ZNF215, MIR3917, COTL1, FAF1, ANKRD39, PACRGL, TDG, CLSPN, C1GALT1C1, MPST, URB2, BTN2A3P, DHRS2, ZNF500,
KLF5, ZWINT, AKTIP, BAGE5, NUCB2, CHMP4B, ZNF695, BCKDHB, FLACC1, WDR25, SAMD9, KCNC3, JUN, GBP5, CKAP2, MLF1, PALB2, ZNF749, STIL, WASHC3

Experiment (factor, cell type, genome): NFYB K562 HG19
